microRNA set: negative regulation of tyrosine phosphorylation of STAT protein
Species: Homo sapiens
Database: miEAA, miRPathDB GO Biological process mature

microRNAs (3):
- hsa-miR-125a-5p
- hsa-miR-30b-5p
- hsa-miR-30c-5p
